# response to oxygen-glucose deprivation (GO:0090649)

Organism: Rattus norvegicus
Source: miEAA, GO Annotations indirect mature

microRNAs (9):
rno-miR-141-3p rno-miR-145-5p rno-miR-192-5p rno-miR-200a-3p rno-miR-200b-3p rno-miR-200c-3p rno-miR-215 rno-miR-429 rno-miR-9a-5p
